# MP:0003852 skeletal muscle necrosis

Organism: Mus musculus
Source: Enrichr library MGI Mammalian Phenotype 2017
Set type: genes associated with a phenotype

Genes (9):
- CCL13
- Col6a1 (collagen, type VI, alpha 1)
- Foxj3 (forkhead box J3)
- Itga7 (integrin alpha 7)
- Scn8a (sodium channel, voltage-gated, type VIII, alpha)
- Sgcd (sarcoglycan, delta (dystrophin-associated glycoprotein))
- Sgcg (sarcoglycan, gamma (dystrophin-associated glycoprotein))
- Synm (synemin, intermediate filament protein)
- THUMPD3-AS1
